# PMC5494974 F5

Organism: Homo sapiens
Source: Enrichr library PFOCR Pathways 2023
Set type: genes read from a pathway figure of a published paper
Resource: https://pfocr.wikipathways.org/

Genes (10):
FOXO3, SKI, SMAD2, SMAD3, SMAD4, SMAD7, SMURF1, SMURF2, TSC1, TSC2

Study: PMC5494974
